# Glycocyamine

Organism: Homo sapiens
Source: Probes & Drugs

Targets (16):
- GABRA1 (gamma-aminobutyric acid type A receptor subunit alpha1): biochemical pActivity 5.68
- GABRA2 (gamma-aminobutyric acid type A receptor subunit alpha2): biochemical pActivity 5.68
- GABRA3 (gamma-aminobutyric acid type A receptor subunit alpha3): biochemical pActivity 5.68
- GABRA4 (gamma-aminobutyric acid type A receptor subunit alpha4): biochemical pActivity 5.68
- GABRA5 (gamma-aminobutyric acid type A receptor subunit alpha5): biochemical pActivity 5.68
- GABRA6 (gamma-aminobutyric acid type A receptor subunit alpha6): biochemical pActivity 5.68
- GABRB1 (gamma-aminobutyric acid type A receptor subunit beta1): biochemical pActivity 5.68
- GABRB2 (gamma-aminobutyric acid type A receptor subunit beta2): biochemical pActivity 5.68
- GABRB3 (gamma-aminobutyric acid type A receptor subunit beta3): biochemical pActivity 5.68
- GABRD (gamma-aminobutyric acid type A receptor subunit delta): biochemical pActivity 5.68
- GABRE (gamma-aminobutyric acid type A receptor subunit epsilon): biochemical pActivity 5.68
- GABRG1 (gamma-aminobutyric acid type A receptor subunit gamma1): biochemical pActivity 5.68
- GABRG2 (gamma-aminobutyric acid type A receptor subunit gamma2): biochemical pActivity 5.68
- GABRG3 (gamma-aminobutyric acid type A receptor subunit gamma3): biochemical pActivity 5.68
- GABRP (gamma-aminobutyric acid type A receptor subunit pi): biochemical pActivity 5.68
- GABRQ (gamma-aminobutyric acid type A receptor subunit theta): biochemical pActivity 5.68
